# DnaA-HU complex

Organism: Escherichia coli K-12
Source: Gene Ontology annotations
Aspect: cellular component
Evidence codes: IBA biological aspect of ancestor; IPI physical interaction

A protein-DNA complex containing DNA-bound DnaA attached to HU. HU is a dimer encoded by two closely related genes. Essential for the initiation of replication in bacteria; stimulates the DnaA-dependent unwinding of oriC.

Genes annotated directly (3):
- dnaA (chromosomal replication initiator protein DnaA): part of, IPI PMID:18179598
- hupA (DNA-binding protein HU-alpha): part of, IPI PMID:18179598; IBA
- hupB (DNA-binding protein HU-beta): part of, IPI PMID:18179598; IBA

Identifier: GO:1990103
Synonyms: DnaA-HU-DNA complex
Parent terms: is a primosome complex
